nipple sheath formation
Mus musculus, Gene Ontology annotations

The developmental process pertaining to the initial formation of the nipple sheath from the unspecified epidermis. This process begins with a circular ingrowth of the epidermis around the region of the mammary sprout. It ends before the region begins to elevate.

Identifier: GO:0060659
Parent terms: is a anatomical structure formation involved in morphogenesis; part of nipple morphogenesis
Aspect: biological process
Evidence codes: IMP mutant phenotype

Genes annotated directly (1):
- Pthlh (parathyroid hormone-like peptide): acts upstream of or within, IMP (results in formation of mammary gland) PMID:9477327
